Gene list: increased circulating ldl cholesterol level
Species: Mus musculus (genes given as human orthologs)
Database: Harmonizome dataset MPO Gene-Phenotype Associations
Description: greater amount in the blood of the lipoprotein:cholesterol complex that transports cholesterol out of the arteries and around the body, for use by various tissues in normal bodily functions (Mammalian Phenotype Ontology, MP_0000182)
Link: http://www.informatics.jax.org/searches/Phat.cgi?id=MP:0000182
Set type: phenotype
Association: gene-phenotype associations from phenotyping studies of knockout mice
Measurement: association by various assays depending on phenotype

Genes (42):
- AP2A2 (adaptor related protein complex 2 subunit alpha 2)
- APOB (apolipoprotein B)
- APOBEC1 (apolipoprotein B mRNA editing enzyme catalytic subunit 1)
- APOE (apolipoprotein E)
- BBS4 (Bardet-Biedl syndrome 4)
- CCDC77 (coiled-coil domain containing 77)
- CEBPA (CCAAT enhancer binding protein alpha)
- CPE (carboxypeptidase E)
- CSPG4 (chondroitin sulfate proteoglycan 4)
- DARS2 (aspartyl-tRNA synthetase 2, mitochondrial)
- FFAR4 (free fatty acid receptor 4)
- GCGR (glucagon receptor)
- GPR12 (G protein-coupled receptor 12)
- KCNE3 (potassium voltage-gated channel subfamily E regulatory subunit 3)
- LDLR (low density lipoprotein receptor)
- LDLRAP1 (low density lipoprotein receptor adaptor protein 1)
- LEP (leptin)
- LEPR (leptin receptor)
- LIPA (lipase A, lysosomal acid type)
- MBTPS1 (membrane bound transcription factor peptidase, site 1)
- MECP2 (methyl-CpG binding protein 2)
- MRAP2 (melanocortin 2 receptor accessory protein 2)
- NOS3 (nitric oxide synthase 3)
- NR1D1 (nuclear receptor subfamily 1 group D member 1)
- NR1H3 (nuclear receptor subfamily 1 group H member 3)
- PLTP (phospholipid transfer protein)
- PON1 (paraoxonase 1)
- PRKCI (protein kinase C iota)
- PRLHR (prolactin releasing hormone receptor)
- REG3G (regenerating family member 3 gamma)
- SAMD4A (sterile alpha motif domain containing 4A)
- SCP2 (sterol carrier protein 2)
- SERPINA12 (serpin family A member 12)
- SFRP5 (secreted frizzled related protein 5)
- SIRT3 (sirtuin 3)
- SLC2A8 (solute carrier family 2 member 8)
- SLC3A1 (solute carrier family 3 member 1)
- SMYD2 (SET and MYND domain containing 2)
- SNAP47 (synaptosome associated protein 47)
- STK32A (serine/threonine kinase 32A)
- TCEAL9 (transcription elongation factor A like 9)
- USP33 (ubiquitin specific peptidase 33)
